Diseases associated with visual transduction
Homo sapiens, Harmonizome dataset Reactome Pathways 2014

Link: http://www.reactome.org/PathwayBrowser/#/R-HSA-2474795
Set type: pathway

Genes (92):
- ABCA4 (ATP binding cassette subfamily A member 4)
- AGRN (agrin)
- AKR1B10 (aldo-keto reductase family 1 member B10)
- AKR1C1 (aldo-keto reductase family 1 member C1)
- AKR1C3 (aldo-keto reductase family 1 member C3)
- AKR1C4 (aldo-keto reductase family 1 member C4)
- APOA1 (apolipoprotein A1)
- APOA2 (apolipoprotein A2)
- APOA4 (apolipoprotein A4)
- APOB (apolipoprotein B)
- APOC2 (apolipoprotein C2)
- APOC3 (apolipoprotein C3)
- APOE (apolipoprotein E)
- BCO1 (beta-carotene oxygenase 1)
- BCO2 (beta-carotene oxygenase 2)
- CALM1 (calmodulin 1)
- CLPS (colipase)
- CNGA1 (cyclic nucleotide gated channel subunit alpha 1)
- CNGB1 (cyclic nucleotide gated channel subunit beta 1)
- DHRS3 (dehydrogenase/reductase 3)
- DHRS9 (dehydrogenase/reductase 9)
- FNTA (farnesyltransferase, CAAX box, subunit alpha)
- FNTB (farnesyltransferase, CAAX box, subunit beta)
- GNAT1 (G protein subunit alpha transducin 1)
- GNB1 (G protein subunit beta 1)
- GNB5 (G protein subunit beta 5)
- GNGT1 (G protein subunit gamma transducin 1)
- GPC1 (glypican 1)
- GPC2 (glypican 2)
- GPC3 (glypican 3)
- GPC4 (glypican 4)
- GPC5 (glypican 5)
- GPC6 (glypican 6)
- GRK1 (G protein-coupled receptor kinase 1)
- GUCA1A (guanylate cyclase activator 1A)
- GUCA1B (guanylate cyclase activator 1B)
- GUCA1C (guanylate cyclase activator 1C)
- GUCY2D (guanylate cyclase 2D, retinal)
- GUCY2F (guanylate cyclase 2F, retinal)
- HSD17B1 (hydroxysteroid 17-beta dehydrogenase 1)
- HSD17B6 (hydroxysteroid 17-beta dehydrogenase 6)
- HSPG2 (heparan sulfate proteoglycan 2)
- LDLR (low density lipoprotein receptor)
- LPL (lipoprotein lipase)
- LRAT (lecithin retinol acyltransferase)
- LRP1 (LDL receptor related protein 1)
- LRP10 (LDL receptor related protein 10)
- LRP12 (LDL receptor related protein 12)
- LRP2 (LDL receptor related protein 2)
- LRP8 (LDL receptor related protein 8)
- METAP1 (methionyl aminopeptidase 1)
- METAP2 (methionyl aminopeptidase 2)
- MYO7A (myosin VIIA)
- NAPEPLD (N-acyl phosphatidylethanolamine phospholipase D)
- NMT1 (N-myristoyltransferase 1)
- NMT2 (N-myristoyltransferase 2)
- OPN1LW (opsin 1, long wave sensitive)
- OPN1MW (opsin 1, medium wave sensitive)
- OPN1SW (opsin 1, short wave sensitive)
- PDE6A (phosphodiesterase 6A)
- PDE6B (phosphodiesterase 6B)
- PDE6G (phosphodiesterase 6G)
- PLB1 (phospholipase B1)
- PNLIP (pancreatic lipase)
- PPEF1 (protein phosphatase with EF-hand domain 1)
- PRKCA (protein kinase C alpha)
- PRKCQ (protein kinase C theta)
- RBP1 (retinol binding protein 1)
- RBP2 (retinol binding protein 2)
- RBP3 (retinol binding protein 3)
- RBP4 (retinol binding protein 4)
- RCVRN (recoverin)
- RDH10 (retinol dehydrogenase 10)
- RDH11 (retinol dehydrogenase 11)
- RDH12 (retinol dehydrogenase 12)
- RDH16 (retinol dehydrogenase 16)
- RDH5 (retinol dehydrogenase 5)
- RDH8 (retinol dehydrogenase 8)
- RGS9 (regulator of G protein signaling 9)
- RGS9BP (regulator of G protein signaling 9 binding protein)
- RHO (rhodopsin)
- RLBP1 (retinaldehyde binding protein 1)
- RPE65 (retinoid isomerohydrolase RPE65)
- SAG (S-antigen visual arrestin)
- SDC1 (syndecan 1)
- SDC2 (syndecan 2)
- SDC3 (syndecan 3)
- SDC4 (syndecan 4)
- SDR9C7 (short chain dehydrogenase/reductase family 9C member 7)
- SLC24A1 (solute carrier family 24 member 1)
- STRA6 (signaling receptor and transporter of retinol STRA6)
- TTR (transthyretin)
